Cinaciguat
Homo sapiens, DSigDB

Evidence: ChEMBL activity

Targets (2):
- GUCY1A1 (guanylate cyclase 1 soluble subunit alpha 1)
- GUCY1B1 (guanylate cyclase 1 soluble subunit beta 1)
